Hypoplastic toenails
Homo sapiens, Enrichr library DisGeNET

Set type: genes associated with a disease
Resource: https://www.disgenet.org

Genes (32):
BAZ1B, CLIP2, COL11A1, CPT2, DPH1, DYNC2LI1, EED, ELN, EOGT, EVC, EVC2, EZH2, FGFR1, GJB2, GJB6, GLI1, GTF2I, GTF2IRD1, HRAS, INPPL1, LIMK1, LMX1B, MSX1, NECTIN4, NSD1,
RFC2, RIPK4, SHANK3, SLC35D1, SMARCE1, SUZ12, TBL2
